Phenotype: Arteritis
Species: Homo sapiens
Database: Human Phenotype Ontology gene annotations
Description: Arterial inflammation.
Identifier: HP:0012089
Synonyms: Inflammation of artery
Parent terms: is a Abnormal systemic arterial morphology

Genes with this phenotype in their diseases (6):
- UBA1 (ubiquitin like modifier activating enzyme 1): VEXAS syndrome (OMIM:301054)
- HYOU1 (hypoxia up-regulated 1): granulocytopenia with immunoglobulin abnormality (OMIM:233600, 1/1)
- HLA-B (major histocompatibility complex, class I, B): Takayasu arteritis (ORPHA:3287, very frequent)
- IL12B (interleukin 12B): Takayasu arteritis (ORPHA:3287, very frequent)
- DNM1L (dynamin 1L): encephalopathy, lethal, due to defective mitochondrial peroxisomal fission 1 (OMIM:614388, 1/1)
- MLX (MAX dimerization protein MLX): Takayasu arteritis (ORPHA:3287, very frequent)
